Organism: Homo sapiens
Source: Probes & Drugs

Targets (6):
- CNR1 (cannabinoid receptor 1): biochemical pActivity 5.46
- CYP2C8 (cytochrome P450 family 2 subfamily C member 8): biochemical pActivity 6.0
- GNRHR (gonadotropin releasing hormone receptor): antagonist; biochemical pActivity 7.68; cellular pActivity 7.84
- MAPK14 (mitogen-activated protein kinase 14): biochemical pActivity 4.97
- MAPK3 (mitogen-activated protein kinase 3): biochemical pActivity 5.31
- TMEM97 (transmembrane protein 97): biochemical pActivity 5.96

Compound: BAY-784
